# BPC2 (AT1G14685)

Organism: Arabidopsis thaliana
Source: AGRIS AtRegNet

Confirmed direct targets, activated, PMID 15722463 (1):
- STK (K-box region and MADS-box transcription factor family protein)
